# larval olfactory receptor neuron Or22c

Organism: Drosophila melanogaster
Source: Alliance of Genome Resources curated wild-type expression

Larval olfactory receptor neuron (ORN) that expresses Or22c and outputs to larval uniglomerular projection neuron 22c in glomerulus 22c.

Genes expressed here (1):
- Or22c (Odorant receptor 22c): (larval stage, in situ reporter) PMID:19502424

Identifier: FBbt:00100420
Synonyms: larval odorant receptor neuron Or22c; larval olfactory sensory neuron Or22c; larval ORN Or22c; larval OSN Or22c; ORN (Or22c); OSN (Or22c)
Parent terms: is a olfactory receptor neuron of dorsal organ
